DB1
Caenorhabditis elegans, WormBase anatomy annotations

Ventral cord motor neurons, innervate dorsal muscles

Identifier: WBbt:0004846
Parent terms: is a DB neuron; is a retrovesicular ganglion neuron

Genes expressed here (32):
- ace-2 (Carboxylic ester hydrolase): WBPaper00049020
- acr-2 (Acetylcholine receptor subunit beta-type acr-2): WBPaper00060815 | enriched, WBPaper00061340; WBPaper00061651; WBPaper00065841
- acr-5 (Acetylcholine receptor subunit alpha-type acr-5): WBPaper00060815
- ceh-20 (Homeobox protein ceh-20): WBPaper00060123 | enriched, WBPaper00061340
- ceh-44 (Homeobox protein cut-like ceh-44): WBPaper00060123 | enriched, WBPaper00061340
- ceh-48 (One cut domain family member): WBPaper00060123 | enriched, WBPaper00061340
- cfi-1 (AT-rich interactive domain-containing protein cfi-1): WBPaper00051453
- cho-1 (High-affinity choline transporter 1): WBPaper00049020 | enriched, WBPaper00061651; WBPaper00065841
- cnd-1 (Neurogenic differentiation factor 1): WBPaper00059932
- dbl-1 (Protein dbl-1): WBPaper00003401 | enriched, WBPaper00065841
- exc-7 (RRM domain-containing protein): WBPaper00058767 | enriched, WBPaper00061340; WBPaper00061651
- F21D5.9 (C2H2-type domain-containing protein): enriched, WBPaper00065841; WBPaper00066550
- flp-3 (TPLGTMRF-amide): WBPaper00060815
- hum-2 (Dilute domain-containing protein;Myosin motor domain-containing protein): WBPaper00051453 | enriched, WBPaper00061651
- K07C11.7 (Calcineurin-like phosphoesterase domain-containing protein;UPF0046 protein K07C11.7): enriched, WBPaper00061340; WBPaper00061651; WBPaper00065841; 1 more
- K09F6.13 (Nuclear receptor domain-containing protein): enriched, WBPaper00061340; WBPaper00061651; WBPaper00065841; 1 more
- lgc-4 (Ligand-gated ion channel 4): enriched, WBPaper00065841; WBPaper00066550
- lin-41 (Protein lin-41): WBPaper00061922
- prkl-1 (LIM zinc-binding domain-containing protein): enriched, WBPaper00061340; WBPaper00065841; WBPaper00066550
- sod-4 (Extracellular superoxide dismutase;Superoxide dismutase): enriched, WBPaper00061340; WBPaper00061651; WBPaper00065841; 1 more
- twk-29 (Potassium channel domain-containing protein): enriched, WBPaper00061340; WBPaper00061651; WBPaper00065841; 1 more
- unc-129 (BMP-like protein unc-129): WBPaper00003139; WBPaper00051453 | enriched, WBPaper00061651; WBPaper00065841
- unc-17 (Vesicular acetylcholine transporter unc-17): WBPaper00049020 | enriched, WBPaper00061340; WBPaper00061651; WBPaper00065841
- unc-62 (Homeobox protein unc-62): WBPaper00060123 | enriched, WBPaper00061340; WBPaper00061651; WBPaper00065841
- unc-8 (Degenerin unc-8): WBPaper00060815 | enriched, WBPaper00061340; WBPaper00065841
- vab-7 (Homeobox protein vab-7): WBPaper00005153; WBPaper00060123 | enriched, WBPaper00061340; WBPaper00061651; WBPaper00065841
- Y119C1B.3 (Transmembrane protein 26): enriched, WBPaper00061340; WBPaper00061651; WBPaper00065841; 1 more
- Y37F4.1 (BAR domain-containing protein): enriched, WBPaper00065841; WBPaper00066550
- Y47A7.2 (Venom polypeptide): enriched, WBPaper00061340; WBPaper00061651; WBPaper00065841; 1 more
- Y53F4B.51 (uncharacterized protein): enriched, WBPaper00061340; WBPaper00061651; WBPaper00065841; 1 more
- zag-1 (Zinc finger E-box-binding homeobox protein zag-1): enriched, WBPaper00061340; WBPaper00061651; WBPaper00065841; 1 more
- ZK673.11 (Protein aurora borealis): enriched, WBPaper00061340; WBPaper00065841; WBPaper00066550

Genes expressed here: WBPaper00060123 (15):
- ceh-100 (Homeobox domain-containing protein)
- ceh-18 (Homeobox protein ceh-18;POU domain protein)
- ceh-21 (Homeobox protein ceh-21)
- ceh-30 (Homeobox protein ceh-30)
- ceh-38 (Homeobox protein ceh-38;One cut domain family member)
- ceh-39 (Homeobox protein ceh-39)
- ceh-41 (Homeobox domain-containing protein)
- ceh-58 (Homeobox domain-containing protein)
- ceh-74 (Homeobox domain-containing protein)
- ceh-82 (Homeobox domain-containing protein)
- ceh-88 (Homeobox domain-containing protein)
- ceh-89 (Homeodomain-only protein)
- nsy-7 (Transcription factor nsy-7)
- vab-3 (Paired box protein 6 homolog)
- zfh-2 (Zinc Finger and Homeobox;Zinc finger homeobox protein 4;Zinc finger protein)

Genes expressed here: enriched, WBPaper00061340; WBPaper00065841 (42):
- acr-14 (AcetylCholine Receptor)
- acr-9 (AcetylCholine Receptor)
- asp-9 (Peptidase A1 domain-containing protein)
- B0563.18 (Transposase)
- C26D10.6 (G protein)
- C44H4.6 (Protein kinase domain-containing protein)
- ccb-2 (SH3 domain-containing protein)
- cdh-1 (Cadherin domain-containing protein)
- cest-19 (Carboxylesterase type B domain-containing protein)
- cha-1 (Choline O-acetyltransferase)
- cutl-19 (Cuticlin-like protein 19)
- del-1 (Amiloride-sensitive sodium channel subunit alpha;Degenerin del-1)
- dmsr-5 (G-protein coupled receptors family 1 profile domain-containing protein)
- F02A9.7 (CX domain-containing protein)
- F11C1.10 (Photosystem reaction center subunit H)
- F22F1.2 (non-specific serine/threonine protein kinase)
- F29B9.12 (uncharacterized protein)
- F38G1.3 (Protein quiver)
- F46C5.2 (uncharacterized protein)
- gbb-1 (G-protein coupled receptors family 3 profile domain-containing protein;Gamma-aminobutyric acid type B receptor subunit 1)
- glb-22 (GLOBIN domain-containing protein;Globin domain-containing protein)
- gtnt-3 (Glycosyltransferase family 92 protein)
- H43I07.4 (uncharacterized protein)
- hot-2 (Homolog of Odr-2 (Two))
- hot-8 (Protein quiver)
- iglr-1 (Ig-like domain-containing protein)
- lgc-37 (Ligand-Gated ion Channel)
- lin-39 (Homeobox protein lin-39)
- M03E7.1 (Major sperm protein)
- mab-5 (Homeobox protein mab-5)
- mab-9 (T-box protein 12)
- mec-9 (Kunitz/Bovine pancreatic trypsin inhibitor domain protein)
- nlp-15 (Neuropeptide-Like Protein)
- smp-1 (Sema domain-containing protein;Semaphorin-1A)
- T25B9.3 (Cystatin domain-containing protein)
- tlp-1 (Zinc finger protein tlp-1)
- twk-13 (Potassium channel domain-containing protein)
- twk-17 (Potassium channel domain-containing protein)
- twk-39 (Potassium channel domain-containing protein)
- twk-46 (Two pore potassium channel protein sup-9)
- unc-4 (Homeobox protein unc-4)
- vab-23 (C4H2-type domain-containing protein)

Genes expressed here: enriched, WBPaper00061340; WBPaper00061651 (58):
- unc-18 (Acetylcholine regulator unc-18)
- F45E1.1 (KfrA_N domain-containing protein)
- frm-8 (FERM and PDZ domain-containing protein 4)
- acr-12 (AcetylCholine Receptor)
- ttbk-7 (Protein kinase domain-containing protein)
- cls-3 (Protein CLASP-3)
- unc-115 (Actin-binding lim zn-finger protein limatin involved in axon guidance)
- lfi-1 (Rootletin-like coiled-coil domain-containing protein)
- nssp-60 (UPF0506 domain-containing protein)
- unc-41 (Putative stoned B-like protein)
- lgc-33 (Neurotransmitter-gated ion-channel ligand-binding domain-containing protein)
- T10B5.4 (N-acetyltransferase domain-containing protein;aralkylamine N-acetyltransferase)
- T28D9.1 (uncharacterized protein)
- F32B4.5 (KCTD8/12/16 H1 domain-containing protein)
- cpx-1 (Putative complexin-1)
- lec-3 (32 kDa beta-galactoside-binding lectin lec-3;Galectin;gaLECtin)
- unc-69 (Short coiled-coil protein;Short coiled-coil protein homolog)
- T01C1.4 (Ovule protein)
- unc-1 (Band 7 domain-containing protein;Protein unc-1)
- cdka-1 (Cyclin-dependent kinase 5 activator 1)
- Y55B1BR.6 (Ovule protein)
- gpr-158 (G-protein coupled receptors family 3 profile domain-containing protein)
- ben-1 (Tubulin beta chain)
- W02C12.2 (CX3C2 protein;Proteolipid protein 2)
- W05H12.1 (Activin_recp domain-containing protein)
- gcy-28 (Receptor-type guanylate cyclase gcy-28)
- rab-3 (Ras-related protein Rab-3)
- ZC21.10 (Rieske domain-containing protein)
- snn-1 (ATP-grasp domain-containing protein)
- F43C9.2 (Calmodulin;EF-hand domain-containing protein)
- Y54E10BL.3 (CcoQ/FixQ family Cbb3-type cytochrome c oxidase assembly chaperone)
- gpc-2 (G protein gamma domain-containing protein)
- tba-1 (Tubulin alpha chain)
- clip-1 (CAP-Gly domain-containing linker protein 1 homolog)
- C08G9.1 (Activin_recp domain-containing protein)
- snt-1 (C2 domain-containing protein;Synaptotagmin-1)
- unc-13 (Phorbol ester/diacylglycerol-binding protein unc-13;Protein kinase C)
- unc-76 (MitMem_reg domain-containing protein;UNC-76)
- sax-7 (Fibronectin type-III domain-containing protein;Neuroglian)
- ZK792.7 (Calcineurin-like phosphoesterase domain-containing protein;Inner membrane protein)
- pfk-1.1 (ATP-dependent 6-phosphofructokinase 1)
- tpan-1 (Antitoxin)
- hmg-11 (HMG)
- jnk-1 (Stress-activated protein kinase jnk-1)
- F57B7.2 (SCP domain-containing protein)
- lim-9 (LIM domain protein;LIM zinc-binding domain-containing protein;Protein espinas)
- F32B5.7 (Glycine-rich domain-containing protein 1;VWFD domain-containing protein)
- frm-1 (Moesin/ezrin/radixin homolog 1)
- goa-1 (Guanine nucleotide-binding protein G(o) subunit alpha)
- unc-9 (Innexin;Innexin unc-9)
- unc-80 (Protein unc-80)
- unc-104 (Kinesin-like protein unc-104)
- C24A3.2 (Neuropeptide-like peptide 36)
- mfsd-6 (Major facilitator superfamily associated domain-containing protein)
- nrx-1 (Neurexin-3-beta)
- frpr-13 (G-protein coupled receptors family 1 profile domain-containing protein)
- msa-1 (uncharacterized protein)
- jip-1 (JNK-interacting protein 1;PID domain-containing protein)

Genes expressed here: enriched, WBPaper00061340 (330):
Y49E10.16 F47B8.3 C49C3.8 T14G11.1 cysl-1 ttbk-3 F48E3.6 pes-7 C39D10.11 rab-6.1 T08D10.5 Y54G2A.26 ZK938.1 aqp-8 fbxb-37 lbp-3 uev-1 T23F2.3 srw-73 phac-1 Y106G6G.2 F16B3.3 F46H5.3 fbxb-78 cla-1
lron-11 feh-1 arrd-17 attf-4 F15D4.4 nssp-57 him-4 nssp-70 lgc-47 Y67H2A.10 F59B2.8 max-1 H35B03.1 F59B2.9 cdk-5 fbxa-152 egl-46 Y105C5A.1268 ida-1 madf-11 Y47H10A.4 unc-71 F15G9.1 calf-1 ttyh-1
mex-3 T07D10.1 ndx-1 prdx-2 C56G2.5 W09G12.9 hum-5 hint-3 mig-13 ccdc-149 his-35 F16B4.7 srab-13 F26F12.3 frpr-16 his-37 C56E6.2 C17H12.10 arrd-28 C38D4.7 F34D10.3 R02D5.1 dmsr-4 mps-2 K01A2.4
C17H11.5 jac-1 F46G11.4 fbxa-167 ZC449.4 pal-1 K03B8.6 arl-1 Y73B6BL.27 hlh-2 C31H5.5 C05E11.3 pxn-1 pigx-1 snt-4 tag-68 Y17D7C.6 pacs-1 C45B2.6 C17E4.10 nmtn-1 F52B10.3 nrsn-1 sqt-2 gly-2
unc-24 unc-10 EGAP4.1 F14F7.5 rab-37 sago-1 ceh-13 lon-2 F28E10.1 lbp-1 jkk-1 gpa-9 unc-5 C14A11.6 F11F1.1 kca-1 atat-2 Y57G11C.22 unc-130 Y34D9A.8 F41H10.1 R05D3.9 atf-2 vab-2 T25D10.4
F28F9.2 cest-26 C03H5.6 C48B4.3 apm-3 hbl-1 arrd-18 pitr-4 far-2 oma-2 fbxc-48 bar-1 C01H6.3 dma-1 fbxb-77 AH9.6 F39B2.3 K10B4.1 ptp-3 aex-3 tppp-1 mec-7 mcu-1 C16C10.1 F07A5.4
mcp-1 fbxb-95 pqn-22 C03A3.1 F01G4.4 magu-3 ncs-3 unc-58 calm-1 F31D4.8 nssp-84 nep-21 F36H9.7 cpg-8 T27E4.1 C17H11.6 dgn-1 arrd-13 F38B2.4 rpy-1 F15G9.5 vti-1 eak-3 T10B10.4 B0198.3
nhx-5 frm-10 F55C10.5 sdn-1 let-23 pgal-1 unc-25 R02F2.1 ric-19 F11E6.10 mab-20 Y54G2A.11 F15G9.6 mnr-1 nlf-1 Y47G6A.31 eyg-1 F07C6.4 Y97E10C.1 adr-1 C50F4.6 Y51H4A.1 E02A10.3 tig-2 egl-21
sad-1 M60.7 cnnm-3 ipla-7 gpd-4 sbt-1 F10C2.3 glr-5 oig-1 ZC581.10 C50E3.6 far-1 Y17D7C.1 Y106G6G.4 hinf-1 C56G2.4 unc-38 add-1 F32D1.3 F32D8.8 tmem-132 srxa-1 lgc-46 pghm-1 anoh-2
C42D4.18 cwn-1 zmp-5 unc-6 hda-11 ZK721.3 F32D8.15 egl-1 elt-1 T05B11.7 glb-15 syd-9 K05G3.1 spe-47 F42A9.9 F38B6.6 unc-26 asp-4 rpm-1 mpz-1 C54G4.5 Y41C4A.12 lin-5 K08C9.5 frm-3
C11H1.7 lin-1 F53B1.3 F56F10.2 eak-6 ncx-5 ugt-50 Y39B6A.7 stg-2 W01C8.5 T25F10.3 gpa-7 F18A11.5 msh-5 gpa-8 R12B2.8 Y67A10A.3 F21A9.2 col-90 kpc-1 Y25C1A.2 unc-40 rbm-25 hlh-14 lgc-30
T14B4.8 unc-14 gtnt-48 oxy-5 cah-6 F09G8.5 ceh-6 M176.5 bkip-1 bam-2 pgp-10 sng-1 pde-4 K10G4.5 C18D4.6 gtnt-49 seb-3 C44C10.5 ttr-6 cutl-3 sulp-8 F08G12.5 T05F1.11 K08F11.1 F59F5.5
C09F5.3 T04F8.9 syd-1 iglr-3 cpsf-3 tbc-7 unc-2 F11C1.7 axl-1 unc-79 Y45F3A.1 arrd-6 his-41 ora-1 hot-1 C32B5.18 Y73F8A.5 abhd-14 tol-1 F54F7.8 rimb-1 pct-1 lin-14 unc-75 kin-1
sto-2 unc-46 gar-3 blos-8 cpg-4

Genes expressed here: enriched, WBPaper00061340; WBPaper00061651; WBPaper00065841 (60):
nlp-9, T19C4.5, hlh-32, oig-5, sto-6, sphr-1, tag-180, ZC581.3, acc-4, gbb-2, unc-77, H14E04.2, nssp-20, lron-14, ZK1067.4, ZK757.2, nssp-12, gab-1, F47D12.3, lgc-31, F08D12.12, zyx-1, hlh-17, gopc-1, flp-18,
ztf-26, nanp-1, nssp-78, agr-1, twk-48, cutl-15, ZC155.2, arrd-26, Y53F4B.12, mig-1, hecw-1, C13A2.12, mihp-1, rhgf-1, twk-7, twk-49, twk-43, madd-4, F11C1.4, K09F6.10, unc-3, F08G5.3, F02A9.1, Y54E2A.10, cle-1,
K01A11.1, F08F3.1, flp-11, nlp-21, K09F6.9, K09E4.4, F54E4.4, tsp-7, C06E7.2, twk-30

Genes expressed here: enriched, WBPaper00061340; WBPaper00066550 (11):
- abts-3 (Bicarbonate transporter-like transmembrane domain-containing protein)
- C24H12.1 (F-box domain-containing protein)
- F54F12.2 (DUF1980 domain-containing protein;PGG domain-containing protein)
- hlh-13 (Helix-loop-helix protein 13)
- ilys-4 (lysozyme)
- nlp-57 (Neuropeptide-Like Protein)
- npr-2 (G-protein coupled receptors family 1 profile domain-containing protein)
- W08A12.3 (uncharacterized protein)
- Y116F11A.6 (CARD domain-containing protein)
- Y72A10A.1 (F-box domain-containing protein;F-box/FBD/LRR-repeat protein;FBD domain-containing protein)
- ZK813.4 (PARP catalytic domain-containing protein)

Genes expressed here: enriched, WBPaper00061340; WBPaper00061651; WBPaper00066550 (6):
- ric-4 (Synaptosomal-associated protein)
- Y64G10A.7 (Multiple epidermal growth factor-like domains protein 6)
- Y66C5A.1 (Phage protein)
- tent-5 (polynucleotide adenylyltransferase)
- C29H12.6 (uncharacterized protein)
- lron-9 (eLRR (extracellular Leucine-Rich Repeat) ONly)

Genes expressed here: enriched, WBPaper00061651 (127):
- acly-1 (putative ATP-citrate synthase)
- act-2 (Actin-2)
- aldo-1 (Fructose-bisphosphate aldolase 1)
- anc-1 (Calponin-homology (CH) domain-containing protein;KASH domain-containing protein;Nuclear anchorage protein 1)
- arrd-22 (Arrestin C-terminal-like domain-containing protein)
- C30E1.9 (ncRNA)
- C44B11.6 (Ground-like domain-containing protein)
- C53C7.5 (pseudo)
- cah-3 (Putative carbonic anhydrase 3)
- cal-2 (EF-hand domain-containing protein)
- cap-2 (F-actin-capping protein subunit beta)
- casy-1 (Calsyntenin C-terminal domain-containing protein;Secreted calsyntenin-1)
- cct-4 (T-complex protein 1 subunit delta)
- cct-5 (T-complex protein 1 subunit epsilon)
- chdp-1 (Calponin homology domain-containing protein)
- cka-2 (Choline kinase A2)
- clp-1 (Calpain clp-1)
- cmd-1 (Calmodulin;EF-hand domain-containing protein)
- cnb-1 (EF-hand domain-containing protein;Protein phosphatase 2B regulatory subunit cnb-1)
- cyn-3 (Peptidyl-prolyl cis-trans isomerase 3)
- cyn-7 (Peptidyl-prolyl cis-trans isomerase 7)
- daf-41 (Co-chaperone protein daf-41)
- DH11.5 (C2 domain-containing protein)
- dhs-17 (Retinol dehydrogenase 14)
- din-1 (Daf-12-interacting protein 1)
- dpy-20 (Protein dumpy-20)
- drap-1 (Transcription factor CBF/NF-Y/archaeal histone domain-containing protein)
- eat-6 (Sodium/potassium-transporting ATPase subunit alpha)
- enol-1 (Enolase)
- F07H5.5 (pseudo)
- F19C6.2 (uncharacterized protein)
- F35A5.8 (BAR domain-containing protein;SH3 domain-containing GRB2-like protein B1)
- F38B6.17 (ncRNA)
- F38B6.2 (uncharacterized protein)
- F40A3.4 (Envelope glycoprotein N)
- F52G3.1 (BAT2 N-terminal domain-containing protein)
- F54G2.1 (BAI1-associated protein 3)
- F55C12.4 (uncharacterized protein)
- fat-1 (Omega-3 fatty acid desaturase fat-1)
- gdi-1 (Rab GDP dissociation inhibitor)
- glb-18 (Globin domain-containing protein)
- gpb-1 (Guanine nucleotide-binding protein subunit beta-1;WD_REPEATS_REGION domain-containing protein)
- gpd-2 (Glyceraldehyde-3-phosphate dehydrogenase 2)
- gsa-1 (Guanine nucleotide-binding protein G(s) subunit alpha)
- H06I04.6 (CX domain-containing protein)
- H11E01.3 (Serine-rich adhesin for platelets;Serine/arginine repetitive matrix protein 2)
- hil-2 (Histone H1.2)
- hil-3 (Histone H1.3)
- his-24 (Histone 24)
- his-71 (Histone H3.3 type 1)
- his-72 (Histone H3.3 type 2)
- hmg-1.1 (HMG box domain-containing protein)
- hsp-16.11 (Heat shock protein Hsp-16.1/Hsp-16.11)
- hsp-16.2 (Heat shock protein hsp-16.2;SHSP domain-containing protein)
- hsp-70 (Heat shock protein 70)
- hsp-90 (Heat shock protein 90)
- ipgm-1 (2,3-bisphosphoglycerate-independent phosphoglycerate mutase)
- kin-2 (cAMP-dependent protein kinase regulatory subunit)
- ldh-1 (L-lactate dehydrogenase)
- lep-5 (ncRNA)
- lin-15A (Protein lin-15A)
- lin-15B (Protein lin-15B)
- lin-42 (PAS domain-containing protein;Period protein homolog lin-42)
- linc-25 (ncRNA)
- lntl-1 (LIN-24 (Twenty-four) Like)
- lron-3 (LRRCT domain-containing protein)
- M03F8.6 (Neur_chan_LBD domain-containing protein)
- mca-3 (Calcium-transporting ATPase)
- mdh-1 (Malate dehydrogenase, cytoplasmic)
- mdt-26 (TFIIS N-terminal domain-containing protein)
- mec-12 (Detyrosinated tubulin alpha-3 chain)
- MTCE.7
- mtch-1 (Mitochondrial carrier)
- mtq-2 (Methyltransferase HEMK2)
- mvk-1 (GHMP kinase C-terminal domain-containing protein)
- myrf-1 (Myelin regulatory factor homolog 1, N-terminal)
- ncs-2 (Neuronal calcium sensor 2)
- ND4 (NADH dehydrogenase subunit 4)
- ND6 (NADH dehydrogenase subunit 6)
- nra-1 (Nicotinic receptor-associated protein 1)
- nsf-1 (Vesicle-fusing ATPase)
- oaz-1 (Ornithine decarboxylase antizyme)
- odr-2 (Homolog of Odr-2 (Two);Protein quiver;Protein sleepless)
- par-1 (Serine/threonine-protein kinase par-1)
- par-5 (14-3-3 domain-containing protein;14-3-3-like protein 1)
- pcca-1 (Propionyl-CoA carboxylase alpha chain, mitochondrial)
- pccb-1 (Propionyl-CoA carboxylase beta chain, mitochondrial)
- pck-1 (Phosphoenolpyruvate carboxykinase)
- pgk-1 (putative phosphoglycerate kinase)
- ppk-2 (1-phosphatidylinositol-5-phosphate 4-kinase)
- R01H2.7 (Calsyntenin-1-like)
- R05C11.4 (Ovule protein;Protein shisa-9)
- R107.5 (uncharacterized protein)
- rho-1 (Ras-like GTP-binding protein rhoA)
- rig-3 (Neuronal immunoglobulin domain-containing protein rig-3)
- rig-6 (Contactin rig-6)
- rilp-1 (RILP-like protein 1)
- rpl-37.2 (Large ribosomal subunit protein eL37)
- rplp-0 (Large ribosomal subunit protein uL10)
- rpn-11 (26S proteasome non-ATPase regulatory subunit 14)
- scp-1 (Sterol regulatory element-binding protein cleavage-activating protein;WD_REPEATS_REGION domain-containing protein)
- snb-1 (Synaptobrevin-1)
- soap-1 (HEAT repeat-containing protein 5B)
- spc-1 (Spectrin alpha chain)
- spk-1 (Serine/threonine-protein kinase spk-1)
- ssu-2 (Suppressor of Stomatin mutant Uncoordination)
- sup-1 (Protein SUP-1)
- T04C9.1 (Rho GTPase-activating protein 26;SH3 domain-containing protein)
- tba-2 (Tubulin alpha-2 chain)
- tbb-2 (Tubulin beta-2 chain)
- tos-1 (Target Of Splicing)
- tpi-1 (Triosephosphate isomerase)
- twf-2 (Twinfilin)
- ubh-1 (Ubiquitin carboxyl-terminal hydrolase)
- ubq-1 (Ubiquitin-related)
- unc-44 (AO66 ankyrin;Ankyrin-2;Trans-sialidase;UNC-44;ZU5 domain-containing protein)
- unc-54 (Myosin-4)
- unc-64 (Syntaxin-1A homolog)
- unc-70 (Spectrin beta chain)
- vab-8 (Kinesin-like protein vab-8)
- vdac-1 (putative voltage-dependent anion-selective channel)
- W05B5.1 (uncharacterized protein)
- xbp-1 (X-box-binding protein 1)
- Y39E4B.6 (IK cytokine;Smad nuclear-interacting protein 1)
- Y43F8B.2 (GSKIP domain-containing protein)
- zig-1 (Zwei Ig domain protein zig-1)
- zip-2 (Transcription factor zip-2)

Genes expressed here: enriched, WBPaper00061651; WBPaper00066550 (19):
ags-3, aqp-7, atic-1, F07H5.3, F13E6.1, F22B5.4, ftt-2, klp-4, linc-7, nssp-7, nssp-77, paf-2, soem-1, T24F1.4, T26C5.4, txt-13, W05G11.8, Y53F4B.45, ZK380.6

Genes expressed here: enriched, WBPaper00061651; WBPaper00065841; WBPaper00066550 (8):
- C24H12.2 (pseudo)
- C25A6.1 (Serine/threonine-protein phosphatase)
- col-130 (Nematode cuticle collagen N-terminal domain-containing protein)
- lgc-35 (Gamma-aminobutyric acid receptor subunit beta)
- mbr-1 (Mblk-1-related factor 1)
- nssp-21 (neuronal small secreted protein)
- rgef-1 (Ras guanyl-releasing protein 3)
- ttr-52 (Transthyretin-like protein 52)

Genes expressed here: enriched, WBPaper00061651; WBPaper00065841 (26):
- blos-2 (Biogenesis of lysosome-related organelles complex 1 subunit 2)
- C02B10.3 (EGF-like domain-containing protein C02B10.3)
- C45G9.8 (uncharacterized protein)
- cpd-2 (Peptidase M14 domain-containing protein)
- dmsr-2 (G-protein coupled receptors family 1 profile domain-containing protein)
- dmsr-7 (G-protein coupled receptors family 1 profile domain-containing protein)
- F52A8.3 (uncharacterized protein)
- flp-9 (KPSFVRF-amide 2)
- gar-2 (G-protein coupled receptors family 1 profile domain-containing protein;Muscarinic acetylcholine receptor gar-2)
- hex-1 (Beta-hexosaminidase A)
- hot-6 (Protein quiver)
- K09F6.15 (uncharacterized protein)
- lgc-57 (Glycine receptor subunit beta-type 4)
- marc-5 (RING-CH-type domain-containing protein)
- nlp-71 (Neuropeptide-Like Protein)
- npr-37 (G_PROTEIN_RECEP_F1_2 domain-containing protein)
- syg-2 (Nephrin;Synaptogenesis protein syg-2)
- T28D6.5 (CUB domain-containing protein)
- tag-89 (G-protein coupled receptors family 1 profile domain-containing protein)
- tmc-1 (Transmembrane channel-like protein 1)
- twk-35 (Potassium channel domain-containing protein)
- unc-82 (Protein kinase domain-containing protein)
- VM106R.1 (BTB domain-containing protein)
- Y46H3C.7 (uncharacterized protein)
- zig-8 (Zwei Ig domain protein zig-8)
- ZK622.5 (Cadherin domain-containing protein)

Genes expressed here: enriched, WBPaper00065841 (93):
acr-17, acr-19, acr-20, acr-24, acs-2, bnc-1, C15F1.2, C18B2.2, C24H12.11, C26G2.2, C45G9.15, C47E12.12, C47E8.3, C54G7.1, cal-8, ceh-12, ckr-1, ckr-2, clec-250, cyts-1, del-9, dop-3, eff-1, F08G5.19, F14B4.1,
F16C3.1, F23C8.13, F27B3.6, fbxb-67, fbxb-69, frpr-19, frpr-5, gem-4, glb-30, glb-7, gnrr-1, gnrr-4, H08M01.1, hhat-1, hlh-31, K01A11.8, K03H6.5, K09F6.14, K09F6.6, K10H10.6, kvs-1, let-756, lgc-38, lin-2, lurp-1,
mctp-1, mec-1, mom-5, ncam-1, ndnf-1, nep-26, nlp-13, nlp-58, nlr-1, pdf-1, poml-2, pry-1, pugs-6, R07D5.2, R10E11.5, rsa-2, smd-1, srb-17, syg-1, T05E11.7, T10C6.16, T10C6.7, T13H5.1, T19C3.3, T23G4.2,
talp-3, trp-1, twk-40, ugt-48, ugt-65, unc-49, W06F12.2, Y105E8A.1, Y106G6E.8, Y46D2A.1, Y46H3C.5, Y57G11C.20, Y73E7A.3, Y75B8A.44, Y76B12C.9, Y92H12BL.4, zig-10, ZK849.1

Genes expressed here: enriched, WBPaper00066550 (68):
- acr-21 (AcetylCholine Receptor)
- bcat-1 (Branched-chain-amino-acid aminotransferase, cytosolic)
- bgal-1 (Beta-galactosidase)
- C05D12.7 (uncharacterized protein)
- C11E4.8 (Neuropeptide-Like Protein;Organic solute transporter alpha-like protein;uncharacterized protein)
- C14E2.12 (ncRNA)
- C14H10.3 (Pyridoxal-dependent decarboxylase domain-containing protein 1)
- C23F12.9 (Transposase)
- C25A1.16 (uncharacterized protein)
- C34F6.10 (Fibronectin type-III domain-containing protein)
- cblc-1 (MMACHC-like protein)
- cca-1 (Voltage-dependent T-type calcium channel subunit alpha)
- dhhc-3 (Palmitoyltransferase)
- dlc-2 (putative dynein light chain 2, cytoplasmic)
- dmsr-8 (G-protein coupled receptors family 1 profile domain-containing protein)
- exc-9 (Cysteine-rich protein 1)
- exp-1 (Gamma-aminobutyric acid receptor exp-1)
- F02E11.7 (Citrate-sodium symporter;MFS transporter;SLC36A1)
- F09B9.5 (SCP domain-containing protein)
- F22F7.7 (Gamma-glutamylcyclotransferase;glutathione-specific gamma-glutamylcyclotransferase)
- F26A3.7 (uncharacterized protein)
- F35B3.7 (Leucine-rich repeat-containing protein)
- F37D6.3 (BED-type domain-containing protein)
- F46A8.13 (ncRNA)
- F49F1.14 (Membrane protein UL56)
- F49H12.3 (Potassium channel tetramerization-type BTB domain-containing protein)
- F53A10.2 (Rap-GAP domain-containing protein)
- F53F8.6 (uncharacterized protein)
- F56H9.2 (30S ribosomal protein S16;Venom peptide)
- fln-2 (Calponin-homology (CH) domain-containing protein;Filamin-A;ZM domain-containing protein)
- flp-7 (TPMQRSSMVRF-amide 2)
- frpr-7 (G-protein coupled receptors family 1 profile domain-containing protein)
- glb-4 (GLOBIN domain-containing protein)
- glr-4 (GLutamate Receptor family (AMPA))
- hpo-30 (Clc-like protein)
- kin-32 (Inactive tyrosine-protein kinase kin-32)
- linc-5 (ncRNA)
- lmd-3 (LysM domain-containing protein;Oxidation resistance protein 1)
- M60.4 (MARVEL domain-containing protein)
- mig-10 (Abnormal cell migration protein 10)
- nhr-97 (Nuclear hormone receptor family member nhr-97)
- nlp-101 (Neuropeptide-Like Protein)
- npr-25 (G-protein coupled receptors family 1 profile domain-containing protein)
- nssp-15 (uncharacterized protein)
- nssp-16 (Neuropeptide-Like Protein)
- nssp-58 (Protein quiver)
- pqn-26 (Glutaredoxin domain-containing protein)
- R05G6.10 (Ras-GEF domain-containing family member 1B;Ras-GEF domain-containing protein)
- rfl-1 (NEDD8-activating enzyme E1 catalytic subunit)
- rga-6 (Rho-GAP domain-containing protein)
- rig-1 (neuRonal IGCAM)
- rnp-9 (RRM domain-containing protein)
- rpl-13A (Large ribosomal subunit protein uL13)
- sptf-1 (Specificity protein transcription factor 1)
- srsy-2 (G_PROTEIN_RECEP_F1_2 domain-containing protein)
- sto-4 (Stomatin-4)
- sul-3 (Sulfatase N-terminal domain-containing protein)
- T07E3.3 (DSBA-like thioredoxin domain-containing protein)
- T27A10.2 (uncharacterized protein)
- tfg-1 (Protein tfg-1)
- Y106G6D.8 (Activin_recp domain-containing protein)
- Y38H6A.5 (Activin_recp domain-containing protein;UPAR/Ly6 domain-containing protein)
- Y43F8B.1 (MIF4G domain-containing protein;Prion-like-(Q/N-rich)-domain-bearing protein;Titin;ZM domain-containing protein)
- Y47G6A.15 (DUF148 domain-containing protein)
- Y62E10A.13 (Phosphoserine phosphatase)
- Y73B6A.1 (Protein kinase domain-containing protein)
- Y82E9BR.3 (ATP synthase c subunit)
- ZC487.1 (ATP-grasp domain-containing protein)
